# abnormal dental pulp morphology

Organism: Mus musculus
Source: Mouse Genome Informatics, Mammalian Phenotype annotations of single-gene genotypes

any structural anomaly of the soft tissue within the pulp cavity located in the center of a tooth, comprised of living connective tissue containing blood vessels, nerves and lymphatics, and a layer of odontoblasts at the periphery, which participate in dentin repair

Genes whose perturbation gives this phenotype (3):
- Cpne7 (copine VII): Cpne7<tm1Parkj>/Cpne7<tm1Parkj> PMID:38105557
- Tnn (tenascin N): Tnn<tm1b(KOMP)Wtsi>/Tnn<tm1b(KOMP)Wtsi> PMID:33552067
- Ssu2 (ssu-2 homolog): Ssu2<tm1.1Xmx>/Ssu2<+> PMID:27680507; Ssu2<tm1.1Xmx>/Ssu2<tm1.1Xmx> PMID:27680507

Further genes annotated to more specific terms (8):
Il1r1, Wnt10a, Fam20c, Bcl11b, Ctsl, Notum, Alpl, Irx1

Identifier: MP:0013250
Synonyms: abnormal dentinal pulp morphology; abnormal tooth pulp morphology
Parent terms: is a abnormal dental pulp cavity morphology
Child terms with annotated genes: dental pulp necrosis (4); abnormal odontoblast morphology (7); dental pulp stones (1); taurodontia (1); abnormal dental pulp canal morphology (1); abnormal dental pulp chamber morphology (1)
